Compounds and their targets, Probes & Drugs
Organism: Homo sapiens

PD227756: TP53 (biochemical pActivity 7.5)
PD228569: TP53 (biochemical pActivity 7.5)
PD230156: TP53 (biochemical pActivity 7.5)
PD233254: TP53 (biochemical pActivity 7.5)
PD226751: TP53 (biochemical pActivity 7.5); MAPT (biochemical pActivity 4.8)
PD233752: TP53 (biochemical pActivity 7.55)
PD227403: TP53 (biochemical pActivity 7.55); POLB (biochemical pActivity 5.05)
LACTIC ACID: TP53 (biochemical pActivity 7.6)
PD228702: TP53 (biochemical pActivity 7.6)
PD230582: TP53 (biochemical pActivity 7.6)
PD231117: TP53 (biochemical pActivity 7.6)
PD231356: TP53 (biochemical pActivity 7.6)
PD231476: TP53 (biochemical pActivity 7.7)
PD232269: TP53 (biochemical pActivity 7.7)
PD233196: TP53 (biochemical pActivity 7.7)
PD233576: TP53 (biochemical pActivity 7.7)
PD229567: TP53 (biochemical pActivity 7.7); POLB (biochemical pActivity 4.5)
PD228630: TP53 (biochemical pActivity 7.7); TGR (biochemical pActivity 4.05)
PD233717: TP53 (biochemical pActivity 7.7); THRB (biochemical pActivity 8.85); LMNA (biochemical pActivity 7.0)
PAWI-2: TP53 (biochemical pActivity 7.75; cellular pActivity 8.7)
PD229454: TP53 (biochemical pActivity 7.8)
PD229550: TP53 (biochemical pActivity 7.8)
PD229929: TP53 (biochemical pActivity 7.8)
PD233929: TP53 (biochemical pActivity 7.8)
PD226866: TP53 (biochemical pActivity 7.8); RXFP1 (biochemical pActivity 4.55)
PD233689: TP53 (biochemical pActivity 7.85); MAPT (biochemical pActivity 5.05)
PD226131: TP53 (biochemical pActivity 7.9)
PD228393: TP53 (biochemical pActivity 7.9)
PD227679: TP53 (biochemical pActivity 7.9); FTL (biochemical pActivity 4.6)
PD226398: TP53 (biochemical pActivity 7.9); MAPT (biochemical pActivity 5.0)
PD228711: TP53 (biochemical pActivity 7.95); MAPT (biochemical pActivity 4.9); TGR (biochemical pActivity 5.3)
PD226978: TP53 (biochemical pActivity 8.0)
PD227168: TP53 (biochemical pActivity 8.0)
PD227371: TP53 (biochemical pActivity 8.0)
PD227628: TP53 (biochemical pActivity 8.0)
PD227651: TP53 (biochemical pActivity 8.0)
PD227728: TP53 (biochemical pActivity 8.0)
PD228541: TP53 (biochemical pActivity 8.0)
PD229274: TP53 (biochemical pActivity 8.0)
PD230982: TP53 (biochemical pActivity 8.0)
